Disease: cystic renal dysplasia
Species: Caenorhabditis elegans
Database: Alliance of Genome Resources disease annotations
Description: A cystic kidney disease characterized by nonsyndromic diffuse cystic dysplasia of the kidneys that has material basis in heterozygous mutation in the BICC1 gene on chromosome 10q21.1. The same mutation maybe found in unaffected parents suggesting incomplete penetrance of the disorder or that additional environmental factors are required for development of the disorder.
Identifier: DOID:0111682
Synonyms: BICC1-RELATED CONDITION; CYSRD; diffuse cystic renal dysplasia; susceptibility to cystic renal dysplasia
Parent terms: is a autosomal dominant disease; is a cystic kidney disease
Evidence codes: IEA electronic annotation

Associated genes (1):
- bcc-1 (SAM domain-containing protein): implicated via orthology, IEA based on BICC1 (Hsa)
